SPATA8 (Homo sapiens): relations recorded in MSigDB transcription factor motif sets

SPATA8 has its expression controlled by CEBPD; MAZ; MYB; MYOD1.